# influenza

Organism: Homo sapiens
Source: Rat Genome Database disease ontology annotations
Evidence codes: IDA direct assay; IEP expression pattern; ISO sequence orthology

A viral infectious disease that results in infection, located in respiratory tract, has material basis in Influenzavirus A (Alphainfluenzavirus), has material basis in Influenzavirus B (Betainfluenzavirus), or has material basis in Influenzavirus C (Gammainfluenzavirus), which are transmitted by droplet spread of oronasal secretions during coughing, sneezing, or talking from an infected person. It is a highly contagious disease that affects birds and mammals and has symptom chills, has symptom fever, has symptom sore throat, has symptom runny nose, has symptom muscle pains, has symptom severe headache, has symptom cough, and has symptom weakness.

Genes annotated directly (15):
- CD8A (CD8 subunit alpha): ISO PMID:28355204
- CD274 (CD274 molecule): IEP PMID:24187568
- MIR21 (microRNA 21): ameliorates, ISO PMID:27448447
- NRG1 (neuregulin 1): ISO PMID:19362585
- IL33 (interleukin 33): ISO PMID:28401938
- RNASEL (ribonuclease L): ISO PMID:23913960
- SON (SON DNA and RNA binding protein): ISO PMID:34883209
- CCL2 (C-C motif chemokine ligand 2): ISO PMID:12707338
- HBB (hemoglobin subunit beta): severity, IDA PMID:38296292
- PTPN11 (protein tyrosine phosphatase non-receptor type 11): ISO PMID:31782850
- CDKN1B (cyclin dependent kinase inhibitor 1B): ISO PMID:20081832
- CFTR (CF transmembrane conductance regulator): treatment, ISO PMID:23749967
- CR2 (complement C3d receptor 2): exacerbates, ISO PMID:19388171
- MAVS (mitochondrial antiviral signaling protein): treatment, ISO PMID:31461653
- CLK1 (CDC like kinase 1): ISO PMID:34883209

Further genes annotated to more specific terms (130):
ABO, ACE2, AICDA, APOL6, ATF3, ATM, BTK, C3, CASP1, CAT, CCL11, CCL28, CCL5, CCL8, CCR5, CD14, CD209, CD28, CD40, CD80, CD86, CRP, CSF2, CXCL1, CXCL10,
CXCL2, DDX60, DUOX1, DUOX2, EGR1, EIF2AK2, FAM157A, FOXP2, GBP1, HERC5, HERC6, HLA-DRB1, HLA-G, IDO1, IFI27, IFI35, IFI44, IFI44L, IFI6, IFIH1, IFIT1, IFIT2, IFIT3, IFIT5, IFITM3,
IL10, IL12B, IL13, IL15, IL15RA, IL17A, IL17RA, IL18, IL1A, IL1B, IL1RN, IL2, IL21, IL22, IL27, IL32, IL4, IL6, IRF5, IRF7, ISG15, KIR3DS1, KLRK1, LAMP3, LY6E,
LYST, MAP3K8, MAPK8, MARCO, MIR146A, MMP9, MX1, MX2, NCR1, NOS1, NOS2, OAS1, OAS2, OAS3, OASL, PARP12, PIK3CG, PLAC8, PLSCR1, PPIA, PRF1, PTGS2, RIGI, RIPK3, RSAD2,
RTP4, SAA1, SAMD9, SCO2, SERPING1, SFTPD, SIGLEC1, SLC22A8, STAT1, STAT2, TDRD7, TLR2, TLR3, TMPRSS11D, TMPRSS2, TMPRSS4, TNF, TNFAIP6, TNFRSF1A, TNFSF10, TOR1B, TREM1, TREX1, TRIM22, TSLP,
UBE2L6, UGCG, XAF1, XIST, ZCCHC2

Identifier: DOID:8469
Synonyms: flu; grippe; influenza with non-respiratory manifestation; influenza with other manifestations
Parent terms: is a respiratory system disease; is a Orthomyxoviridae Infections
Child terms with annotated genes: swine influenza (8); avian influenza (4); Human Influenza (123)
